regulation of natural killer cell differentiation
Homo sapiens, miEAA, miRPathDB GO Biological process mature

microRNAs (1):
- hsa-miR-223-3p
